Organism: Mus musculus
Source: miEAA, NPInter mature

microRNAs (11):
- mmu-miR-1950
- mmu-miR-96-5p
- mmu-miR-23a-3p
- mmu-miR-19b-3p
- mmu-miR-23b-3p
- mmu-miR-713
- mmu-miR-141-3p
- mmu-miR-455-3p
- mmu-miR-710
- mmu-miR-30e-3p
- mmu-miR-182-5p

microRNA set: Kpnb1
